# hepatic

Organism: Homo sapiens
Source: Harmonizome dataset Phosphosite Textmining Biological Term Annotations
Set type: biological term
Association: protein-biological term associations by occurrence of biological term in abstracts of publications describing phosphosite on protein
Measurement: association by text-mining

Genes (89):
- ACACA (acetyl-CoA carboxylase alpha)
- AKT1 (AKT serine/threonine kinase 1)
- CDKN1B (cyclin dependent kinase inhibitor 1B)
- CEACAM1 (CEA cell adhesion molecule 1)
- CEBPA (CCAAT enhancer binding protein alpha)
- CEBPB (CCAAT enhancer binding protein beta)
- CES1 (carboxylesterase 1)
- CLK2 (CDC like kinase 2)
- CPT1A (carnitine palmitoyltransferase 1A)
- CREB1 (cAMP responsive element binding protein 1)
- CREBBP (CREB binding lysine acetyltransferase)
- CRTC2 (CREB regulated transcription coactivator 2)
- CYP2E1 (cytochrome P450 family 2 subfamily E member 1)
- EIF2S1 (eukaryotic translation initiation factor 2 subunit alpha)
- EIF4EBP1 (eukaryotic translation initiation factor 4E binding protein 1)
- EP300 (EP300 lysine acetyltransferase)
- ERN1 (endoplasmic reticulum to nucleus signaling 1)
- F11R (F11 receptor)
- FASN (fatty acid synthase)
- FOXO1 (forkhead box O1)
- FOXO3 (forkhead box O3)
- GJA4 (gap junction protein alpha 4)
- GSK3A (glycogen synthase kinase 3 alpha)
- GSK3B (glycogen synthase kinase 3 beta)
- HNF4A (hepatocyte nuclear factor 4 alpha)
- HSF1 (heat shock transcription factor 1)
- INSR (insulin receptor)
- IRS1 (insulin receptor substrate 1)
- IRS2 (insulin receptor substrate 2)
- ITPR1 (inositol 1,4,5-trisphosphate receptor type 1)
- JUN (Jun proto-oncogene, AP-1 transcription factor subunit)
- JUND (JunD proto-oncogene, AP-1 transcription factor subunit)
- KAT2A (lysine acetyltransferase 2A)
- KRT18 (keratin 18)
- KRT8 (keratin 8)
- KSR1 (kinase suppressor of ras 1)
- LEPR (leptin receptor)
- LIPE (lipase E, hormone sensitive type)
- LPIN1 (lipin 1)
- MAP2K4 (mitogen-activated protein kinase kinase 4)
- MAPK1 (mitogen-activated protein kinase 1)
- MAPK14 (mitogen-activated protein kinase 14)
- MAPK3 (mitogen-activated protein kinase 3)
- MAPK8 (mitogen-activated protein kinase 8)
- MAPK9 (mitogen-activated protein kinase 9)
- MLXIPL (MLX interacting protein like)
- MTOR (mechanistic target of rapamycin kinase)
- MYL12B (myosin light chain 12B)
- NDRG1 (N-myc downstream regulated 1)
- NFE2L2 (NFE2 like bZIP transcription factor 2)
- NOS1 (nitric oxide synthase 1)
- NR0B2 (nuclear receptor subfamily 0 group B member 2)
- NR2C2 (nuclear receptor subfamily 2 group C member 2)
- NR3C1 (nuclear receptor subfamily 3 group C member 1)
- NR5A2 (nuclear receptor subfamily 5 group A member 2)
- PAK1 (p21 (RAC1) activated kinase 1)
- PDZK1 (PDZ domain containing 1)
- PFKFB1 (6-phosphofructo-2-kinase/fructose-2,6-biphosphatase 1)
- PLD1 (phospholipase D1)
- PNPLA2 (patatin like domain 2, triacylglycerol lipase)
- POLR2A (RNA polymerase II subunit A)
- PPARA (peroxisome proliferator activated receptor alpha)
- PPARGC1A (PPARG coactivator 1 alpha)
- PPP1R12A (protein phosphatase 1 regulatory subunit 12A)
- PPP1R3B (protein phosphatase 1 regulatory subunit 3B)
- PRKAA1 (protein kinase AMP-activated catalytic subunit alpha 1)
- PRKAA2 (protein kinase AMP-activated catalytic subunit alpha 2)
- PRKCE (protein kinase C epsilon)
- PTK2 (protein tyrosine kinase 2)
- RB1 (RB transcriptional corepressor 1)
- RELA (RELA proto-oncogene, NF-kB subunit)
- RPS6 (ribosomal protein S6)
- RPS6KA1 (ribosomal protein S6 kinase A1)
- RPS6KB1 (ribosomal protein S6 kinase B1)
- RXRA (retinoid X receptor alpha)
- SIK2 (salt inducible kinase 2)
- SIRT1 (sirtuin 1)
- SRC (SRC proto-oncogene, non-receptor tyrosine kinase)
- SREBF1 (sterol regulatory element binding transcription factor 1)
- STAT1 (signal transducer and activator of transcription 1)
- STAT3 (signal transducer and activator of transcription 3)
- STAT5A (signal transducer and activator of transcription 5A)
- STAT5B (signal transducer and activator of transcription 5B)
- STK11 (serine/threonine kinase 11)
- TACC3 (transforming acidic coiled-coil containing protein 3)
- TBC1D4 (TBC1 domain family member 4)
- TSC2 (TSC complex subunit 2)
- UBE2I (ubiquitin conjugating enzyme E2 I)
- VASP (vasodilator stimulated phosphoprotein)
